# NCIH508

Organism: Homo sapiens
Source: Harmonizome dataset Achilles Cell Line Gene Essentiality Profiles
Set type: cell line
Association: gene-cell line associations by sensitivity of cell line to gene knockdown
Measurement: relative cell proliferation

disease: colorectal adenocarcinoma (Cell Line Ontology, CLO_0008091)

Increased fitness (269):
USP9X, AKNA, NEK2, KLHL9, RIC8B, NOCT, ATIC, PCDHB4, NINJ2, CDC42, UBE2L3, EGLN2, IFNA10, LPAR3, MTM1, BRD1, ADCY7, CBLB, IFI30, NCBP3, GNA13, RAB1B, NAA25, HRG, STEAP3,
IDH3B, PAPOLG, APBB1, NUP107, THRB, KIF17, OR7E5P, TGIF1, NPRL2, CAMK1D, SLC2A4, TATDN2, BMP6, FUBP3, ELF5, IDH1, TPM2, GCM1, SEC62, PTGR2, TRIP11, NFE2L2, SCYL3, DHH, VRK3,
ALDH8A1, BRSK1, WFDC11, IGF1, SLC34A1, NUMB, G2E3, CLK2, INTS12, UMODL1, MCHR2, NCLN, ABCB5, ADAMTS13, MAP4K3, UHMK1, KCNJ11, MS4A6E, TRHR, EPS15, SPI1, MYCN, GCNT2, IFNA7, USP49,
SLC5A9, ZNF493, NDUFA5, USP1, RPS6KA1, ATP5F1C, DGCR2, AKR1C3, ALAS1, ENTPD5, TXN, PARP6, ADH6, KHDRBS2, RAB34, MSL2, SLC2A1, PCDHGA11, UCK2, ZNF581, PSMD5, UBQLN4, PAQR8, TXNDC8, RCN2,
NPC2, RRAGA, PLCZ1, ATR, S100A4, ZNF22, CSNK1G3, TUBD1, SOX9, XBP1, ECHS1, UGT1A4, EXOSC8, BCL2, BRIP1, SLC26A2, RAC3, ZNF569, JOSD1, ZNF77, USPL1, SERTAD3, HDAC7, HBD, CBLL1,
ZNF275, DNTT, ST3GAL1, STRADA, TASP1, GSS, ANAPC16, MRM3, AKAP3, DHX8, RAP1B, RBM5, GALNT13, PXK, MBD6, PIK3CB, KRT3, NONO, CCNJ, DCHS2, SLCO1B1, TRPV3, CPT1B, PCDHGA10, HSD3BP4,
ZNF100, P2RY6, SARS1, SLC10A6, HOXC10, AP2M1, UBE2D1, ARID1B, S100A7A, GLP2R, IFT54, LCK, PDSS1, SLC10A1, PEX3, PLSCR1, ILK, EMSY, ROBO3, SACS, SPTLC2, ZNF672, FCER1A, EIF6, FHIT,
SHBG, ZNF146, ADCYAP1R1, PCDHA8, COL7A1, MAST4, AIF1L, LAPTM4A, NQO2, PZP, SPTBN4, LPAR4, ZNF107, IKZF2, GPM6B, BST2, ALS2CL, TONSL, ZNF91, SSH3, SRSF2, ADI1, FCGR2A, IFNA14, IQGAP2,
GATAD1, NCOR1, HOXC5, TGFB2, S1PR2, TCOF1, KDM4A, AP3M2, PMPCA, EED, SUGT1, RYR1, MICA, SOX30, RAB35, ATP6V0C, KIR2DL4, TFB1M, ARID4A, ATP8B1, BRMS1, TRIM17, PRKY, PCDHAC1, MAP3K13,
IREB2, PPFIA3, RNPEP, CPPED1, FBXW11, REG3A, SCGB1A1, EGFL7, KPNA3, BAAT, OCM, SLC18A2, OR13A1, PTPN1, COL4A2, RGN, MEF2A, MLKL, CCND2, GGH, ADAMDEC1, POLR3G, CDKN1A, STAT5A, CPA1,
CYP26A1, CELF2, RASSF2, CHERP, PDHA2, BCL9L, HOXB4, ASL, PCDHGA2, PAWR, MARCO, AXL, CYSLTR1, HCRTR2, OR10J1, APOBEC3G, CHGA, ZNF676, ADAM29

Decreased fitness (209):
POLB, LRP1B, KRT85, PFDN1, SP8, MBD2, KLF5, MYO3B, SENP3, ECD, LEFTY1, BHLHE22, VPS26A, PAPPA2, GABRQ, FARS2, ARPC1B, DGKA, MLH1, RNF213, TESK2, FIP1L1, G3BP1, PCGF6, PTPN11,
HOXA6, ARHGDIB, AKAP8, NOTCH1, BMP15, LSR, TNFRSF14, HMGN2, SENP3-EIF4A1, CNGA2, GSK3B, PPP1R16B, PNP, EIF4B, CSF2, AP3D1, ZNF333, TRIML1, ZFP62, PAPSS2, CARD9, ABHD2, ZP3, HPGDS, TNPO2,
OR2T4, PLAU, CFD, SLC71A2, ARHGEF15, PGK2, PRKCQ, HIF1A, ESPL1, IQGAP1, HABP2, JUP, MLLT1, RUFY1, FAF2, POC1B-GALNT4, STK38L, CDH20, OR1G1, SRM, FOSL2, RBM47, SPCS2, PRKCZ, VPS29,
OR1S1, CCNI, GALNT4, NEUROG2, BMP8A, GTF3C1, CLEC4F, LEFTY2, LIPE, RIOK1, UBQLNL, QSOX1, RPE, OR1S2, HOXA10, CRKL, SLC7A1, LOC100653162, CDCA8, TBC1D2B, HSP90B1, AJAP1, DPP9, PSMC6, CDC7,
S100A6, CYP3A4, STAT6, EHMT1, KLK11, RORA, LBP, INHBB, RAB22A, SOX6, ARIH1, B3GAT2, TP53RK, ZFP36L2, ARID3A, UBA2, BLOC1S1, ADAM17, RAD52, PPT2, ZNF141, SGK1, KRTAP10-5, NDUFA11, ICMT,
H1-9P, P3H1, PFN1, HLA-C, GALE, CCL5, IFT57, PDE1A, OR2L13, SLC35F2, APPBP2, TPSD1, SRP19, ACSS1, ARG2, FBXO34, RAB6B, LYZL1, MADD, HOXA9, HSF1, AZIN1, PDILT, SMARCA5, ZNF496,
ENPP6, PCDHA6, ASF1B, MTNR1B, CHD8, ENSA, ADAMTS3, DHTKD1, PBX2, AHCY, INSRR, BAG1, WNT10B, KRT1, ZFYVE16, ATP5PB, SLK, CYP17A1, PIN1P1, PAK2, HNRNPA3P1, TRIM63, ZNF714, PGM5, GATA6,
ZNF781, PECR, YME1L1, NDUFB9, LOXL4, BCAS2, ABCA7, SRRM1, DUXA, NPM1, HOXB8, RBBP4, RAB11A, SGCE, ZNF800, GRIK3, ARAP1, SLC9A5, SOCS6, PPP1R15B, H2AB2, TBX3, PDCD1LG2, EMX1, ELF1,
CLIC2, MASTL, EWSR1, CTNNB1, IRAG2, SSTR1, ZNF432, AKR7L, DNAJC12
